Succinic acidemia
Homo sapiens, Enrichr library Rare Diseases AutoRIF ARCHS4 Predictions

Set type: genes associated with a disease
Resource: https://amp.pharm.mssm.edu/geneshot/

Genes (200):
MAT1A, F7, ADH6, AGPAT3, ADH1C, FMO3, PLXNB2, PHRF1, RP11-958N24.1, AKT1, C8A, FGA, POR, TMT1A, NR1H4, ALB, F2, NUCB1, SERPINF2, ATXN2L, ORM1, CYP2D6, ITIH1, HP, SLC38A3,
CFB, RP4-608O15.3, CYP4F12, ENTPD5, TPCN1, ZDHHC5, ASGR2, CFHR5, SLC26A1, SUPT6H, FGL1, HGD, ECHDC2, ORM2, ADH1A, AGXT, ADH4, FURIN, CREB3L3, SLC25A47, ERF, AADAC, GPT, VTN, APOC4-APOC2,
MAN2C1, TMEM127, UGT1A4, KDM5C, LENG8, TAOK2, FBRS, TLN1, FTCD, INPPL1, SLC38A10, KNG1, APOA5, ARG1, TBC1D2B, PIEZO1, SEC16B, TMEM259, SEC16A, RXRA, SLC17A4, LRP5, HAO1, CFHR2, ABCB11,
RP5-966M1.6, CYP4A11, ANAPC2, SLC2A2, NCOR2, APOC2, KDM2A, C9, CPB2, ACSM5, HPX, FGB, SLC28A1, CES2, FMO5, SRRM2, EPHX1, PCNX3, GAK, CYP2C18, AMBP, ABCB4, HPD, MTND4P20, HSD17B6,
MST1, SYMPK, CYP2C9, C2, CEBPA, C3P1, CYP4F2, PPP6R1, GYS2, APOC1, CERS2, DNM2, INHBC, MOGS, F11, MINK1, EPN1, G6PC1, AOX1, PCK2, H6PD, UGT2B7, NOP9, HAO2, PC,
ZSWIM8, CYP2C8, GLYCTK, F9, TNRC18, SELENOP, INTS1, APCS, NAT2, CFHR4, PLG, UPF1, SLC22A7, ASL, DPYS, HNF4A, CFHR3, SLCO2B1, NR1I2, LPA, C8B, TDO2, PCK1, AFM, CAPN15,
SERPINA1, SLCO1B1, AGXT2, MYO15B, PRODH2, TEP1, APOC3, CYP4A22, C4A, ACADVL, UROC1, ITIH4, PGLYRP2, KMT2B, TAT, OTC, ANGPTL3, C4BPA, ANG, MBL2, AMDHD1, CLUH, SLC4A2, TGOLN2, SLC12A7,
CFH, SRCAP, REXO1, SERPINA4, GJB1, OAF, CYP2E1, EPS8L2, PROC, SLC22A1, C4B, SERPINC1, WDR81, KHNYN, INF2, ESRRA, ABCG8, HPR, MGAT4B, ALDH4A1, PKD1P1, HGFAC, SAA4, PAH, NPLOC4
